Organism: Mus musculus
Source: Enrichr library MGI Mammalian Phenotype 2017
Set type: genes associated with a phenotype

Genes (23):
Il33, Ifnb1, Tlr4, Casp4, Nek7, Cd200r1, Mtdh, Naip1, Ccr5, Nlrp3, Il1b, Myd88, Ncoa3, Il1a, Mapk3, Gsdmd, Stat1, Tlr2, P2rx7, Pycard, Fcer1g, Map3k8, CCL13

Gene list: MP:0008658 decreased interleukin-1 beta secretion
